Kinase: EPHB3 (EPH receptor B3)
Organism: Homo sapiens
Source: KEA3, PhosD.All library
Content: substrates predicted by PhosD

Predicted substrates (160):
PRKDC, LYN, KIT, SF1, ERBB2, CDK7, PTK2, RPS3, PIK3C2B, IGF1R, SHANK2, SHANK3, QKI, LRRK1, MAP4K5, PDGFRA, WEE1, NKX2-1, POU5F1, MTOR, DOCK3, TERF2IP, GBE1, CHUK, RASGRP3,
BUB1, NCF4, MAPK4, PRKCD, MAP4K1, GRK2, RET, PTPN6, FGFR1, VCAM1, EFS, INSR, PEAK1, CBLB, KHDRBS1, PAX7, STAT3, SMURF1, CBLC, FLNA, IGSF8, CBL, MAPK3, BCAR1, IL6ST,
ITGB4, FLNC, GSK3A, SHC1, PRKCQ, AKT3, ARHGAP32, KHDRBS2, KDR, SH3GLB1, ATR, PIK3CB, SH3KBP1, EPHB2, ERBB4, RASA1, FN1, PCBP1, BCR, GRB2, PIK3CA, NEDD9, UBASH3B, PDPK1, SRC,
FLT1, MET, MTA1, FYN, KHDRBS3, EPHA3, ITSN2, RYK, PPFIBP2, SHB, PTPN11, PIK3R2, PRKCZ, TNK2, STAT5B, AURKA, CNTFR, GHR, ABL2, CASS4, PLCB1, VAV1, HNRNPK, ZEB2, PDGFRB,
GRAP2, NTRK1, LCK, EPHB3, NCK2, LRRK2, ERBB3, CDK9, DNMT1, INPPL1, EGFR, CRK, CHD7, CNTNAP1, PIK3R3, HCK, ICAM1, CSNK1G2, ITK, DOCK1, SOCS1, CSK, ASAP1, PIK3R1, MAPK8,
TP63, PRKCB, MTA2, SIX3, TP53BP2, ABI1, MAPK10, CDK2, IRAK1, ZAP70, PRMT2, BMX, FLNB, PIK3CD, FBXO6, INPP5D, NCKIPSD, NFASC, UBASH3A, KDM1A, FCGR2C, MAPK1, CRKL, STAT1, RIN3,
FCGR2B, STAT5A, RAF1, PTK2B, IKBKB, PCBP2, SORBS3, ASAP2, ABL1, NCK1
